Module: TBA (M116)
Species: Homo sapiens
Database: Blood transcription modules (Li and others, 2014)

Genes (13):
- ADGRF5 (adhesion G protein-coupled receptor F5)
- CAV1 (caveolin 1)
- CCN1 (cellular communication network factor 1)
- COL3A1 (collagen type III alpha 1 chain)
- CXCL12 (C-X-C motif chemokine ligand 12)
- EPS8 (EGFR pathway substrate 8, signaling adaptor)
- ERRFI1 (ERBB receptor feedback inhibitor 1)
- FSTL1 (follistatin like 1)
- OSMR (oncostatin M receptor)
- PDGFRA (platelet derived growth factor receptor alpha)
- VCAM1 (vascular cell adhesion molecule 1)
- WWTR1 (WW domain containing transcription regulator 1)
- YAP1 (Yes1 associated transcriptional regulator)
